Organism: Mus musculus
Source: miEAA, miRTarBase mature

microRNAs (2):
- mmu-miR-3112-5p
- mmu-miR-376b-3p

microRNA set: Ccr2
